Organism: Mus musculus
Source: miEAA, miRTarBase mature

microRNAs (2):
mmu-let-7b-5p mmu-miR-31-5p

microRNA set: Vav3
